Organism: Escherichia coli K-12
Source: Gene Ontology annotations
Aspect: molecular function
Evidence codes: IBA biological aspect of ancestor; IDA direct assay; IEA electronic annotation

Genes annotated directly (1):
- pdxB: enables, IDA PMID:20831184; IDA PMID:7751290; IEA; IBA

GO term: 4-phosphoerythronate dehydrogenase activity
Catalysis of the reaction: 4-phospho-D-erythronate + NAD+ = (R)-3-hydroxy-2-oxo-4-phosphonooxybutanoate + H+ + NADH.
Identifier: GO:0033711
Parent terms: is a oxidoreductase activity, acting on the CH-OH group of donors, NAD or NADP as acceptor
